PMC6718416-41467 2019 11721 MOESM5 ESM.xlsx-preAdapted SWNE up-Unnamed 0
Homo sapiens, Enrichr library Rummagene signatures

Study: PMC6718416
Set type: gene sets mined from supplementary tables of open-access papers
Resource: https://rummagene.com/

Labelled up (301):
ABCC3, ACTG1, AFF4, AKIRIN1, ANXA2, ANXA2P2, AQP3, ARID3A, ARPC2, ATF4, ATOX1, ATP1B1, ATP2B1, ATP6V0E1, ATP6V1G1, ATP9A, BAG1, BAMBI, BASP1, BATF, BAX, BBC3, BMP7, BRI3, BRK1,
BTF3, BTG1, BTG2, CALD1, CAMLG, CAST, CCN2, CCNI, CD24, CD63, CDKN1A, CHMP3, CHURC1, CKB, CLDN1, CLDN4, CLDN9, CLTB, CNN2, COL5A1, COMMD6, COX7C, CSDE1, CSRP1, CST3,
CYRIB, DAAM1, DDAH2, DDIT4, DKK1, DNAJC1, DUSP3, EEF1A1, EEF1A1P5, EEF1B2, EEF1D, EEF2, EFHD2, EIF3F, EIF3H, EIF4A2, EIF4B, ELOB, EPHA4, ERBB3, ERGIC3, FAAP20, FAM50A, FIS1, FLNA,
FOXA1, FSTL3, FTH1, FTL, GADD45A, GDF15, GOLT1A, GPR87, GPRC5A, GUK1, H2AC4, H2AC8, HERC4, HIGD2A, HIGD2B, HOMER3, ID3, IDS, IRF2BP2, ISG20, ITGAV, ITGB1, JAK1, JOSD2, JUNB,
JUP, KDM5B, KDM6B, KLF6, KRT17, KRT7, KRT80, KRT81, KTN1, LAMTOR1, LARP6, LGALS1, LGALS3, LMTK3, LYPD1, MAP1LC3B, MAP1LC3B2, MARCKS, MCL1, MDK, MFGE8, MGLL, MIMS2, MPG, MSRB2,
MXD4, MYH9, MYL12A, MYL12B, MYO1B, MYO1C, NBDY, NEBL, NHSL3, NOP53, NUAK1, OCIAD2, OPTN, ORAI2, PABPC1, PABPC3, PALLD, PAWR, PCSK1N, PDLIM7, PERP, PFDN5, PFN1, PGLS, PHLDA2,
PHLDA3, PMEPA1, PNRC1, PSAP, PTTG1IP, PXN, PYCARD, RAB32, RABAC1, RACK1, RASD1, RHOC, RHOF, RND3, RNF103-CHMP3, RNF7, RPL10A, RPL11, RPL12, RPL13, RPL13A, RPL14, RPL15, RPL18, RPL18A,
RPL19, RPL21, RPL23, RPL23A, RPL24, RPL26, RPL26L1, RPL27, RPL27A, RPL28, RPL29, RPL3, RPL30, RPL31, RPL32, RPL34, RPL35A, RPL36, RPL37, RPL37A, RPL37AP8, RPL38, RPL39, RPL4, RPL5,
RPL6, RPL7, RPL7A, RPL8, RPL9, RPLP0, RPLP0P6, RPLP1, RPLP2, RPS10, RPS11, RPS12, RPS13, RPS14, RPS15A, RPS16, RPS17, RPS18, RPS19, RPS20, RPS23, RPS24, RPS27, RPS27A, RPS27L,
RPS28, RPS3A, RPS4X, RPS5, RPS6, RPS7, RPS8, RPS9, RTL8A, RTL8B, RTL8C, RTN4, S100A10, S100A11, S100A14, S100A16, S100A6, SAT1, SCN1B, SELENOM, SEPTIN9, SERPINB1, SH3BGRL, SH3BGRL3, SH3YL1,
SKIL, SLC35F6, SLC4A7, SMAD3, SMIM29, SOX4, SPHK1, SPTSSB, SQSTM1, SSR2, SSR4, SYTL2, TAGLN, TANC2, TCEA2, TGFB2, TIMP1, TMSB10, TMSB4X, TNFAIP1, TNFAIP8, TNFRSF12A, TP53INP1, TPM4, TPT1,
TPT1P8, TRIM16, TRIM16L, TRIO, TSC22D1, TUG1, TXNRD1, UBA52, UBE2E3, UBXN1, UPP1, UQCR11, VAT1, VEZT, VMP1, WDR45, WIPI1, YPEL3, YPEL5, YWHAZ, ZDHHC7, ZFP36L1, ZFP36L2, ZMAT3, ZNF217,
ZYX
